Joubert syndrome 23
Rattus norvegicus, Alliance of Genome Resources disease annotations

A Joubert syndrome characterized by delayed development, abnormal eye movements, and abnormal breathing pattern, and molar tooth sign on brain MRI that has material basis in homozygous or compound heterozygous mutation in the KIAA0586 gene on chromosome 14q23.

Identifier: DOID:0110992
Synonyms: JBTS23
Parent terms: is a Joubert syndrome
Evidence codes: IEA electronic annotation

Associated genes (1):
- Kiaa0586 (KIAA0586 homolog): implicated via orthology, IEA based on KIAA0586 (Hsa)
